# optic atrophy 9

Organism: Saccharomyces cerevisiae S288C
Source: Alliance of Genome Resources disease annotations
Evidence codes: IEA electronic annotation; IMP mutant phenotype; ISS sequence or structural similarity

An optic atrophy characterized by early childhood onset of decreased visual acuity and pallor of the optic discs, severely reduced visual acuity, paracentral scotoma, red-green dyschromatopsia, and temporal optic atrophy at the fundus that has material basis in homozygous or compound heterozygous mutation in the ACO2 gene on chromosome 22q13.2.

Associated genes (1):
- ACO1 (aconitate hydratase ACO1): implicated, IMP PMID:33028849; ISS based on ACO2 (Hsa) PMID:33028849 | implicated via orthology, IEA based on ACO2 (Hsa)

Identifier: DOID:0111442
Synonyms: OPA9
Parent terms: is a autosomal recessive disease; is a Hereditary Optic Atrophies
